microRNA set: FOSB
Species: Homo sapiens
Database: miEAA, TransmiR Transcription factors precursor

microRNAs (2):
hsa-mir-155, hsa-mir-22
